# gut granule biogenesis reduced

Organism: Caenorhabditis elegans
Source: WormBase phenotype annotations

Animals lack birefringent containing compartments in embryonic intestinal cells; however, these compartments appear in adult stages.

Genes whose perturbation gives this phenotype (18):
- apb-3 (AP-3 complex subunit beta): (allele) WBPaper00025094; (RNAi) WBPaper00025094
- apm-3 (MHD domain-containing protein): (allele) WBPaper00025094
- cad-1: (allele) WBPaper00025094
- clec-178 (C-type lectin domain-containing protein): (RNAi) WBPaper00026730
- glo-1 (Ras-related protein Rab): (allele) WBPaper00025094
- glo-2 (Biogenesis of lysosome-related organelles complex 1 subunit 6;Biogenesis of lysosome-related organelles complex 1 subunit 7): (allele) WBPaper00025094
- glo-3 (Gut granule LOss): (allele) WBPaper00032168; (RNAi) WBPaper00032168
- glo-4 (X-linked retinitis pigmentosa GTPase regulator homolog): (allele) WBPaper00025094
- hut-1 (UAA transporter): (allele) WBPaper00032977
- par-5 (14-3-3 domain-containing protein;14-3-3-like protein 1): (allele) WB:WBVar00088026; (RNAi) WBPaper00005079
- pgp-2 (ABC-type xenobiotic transporter): (RNAi) WBPaper00028970
- pop-1 (Protein pop-1): (RNAi) WBPaper00026730
- skn-1 (BZIP domain-containing protein;Protein skinhead-1): (RNAi) WBPaper00026730
- tat-1 (Phospholipid-transporting ATPase tat-1): (allele) WBPaper00032283
- txdc-9 (Thioredoxin domain-containing protein 9): (allele) WBPaper00028972
- vps-16 (Vacuolar protein sorting-associated protein 16 homolog): (allele) WBPaper00028972
- vps-34 (Phosphatidylinositol 3-kinase catalytic subunit type 3): (allele) WBPaper00025094
- vps-41 (Vacuolar protein sorting-associated protein 41 homolog): (allele) WBPaper00025094

Identifier: WBPhenotype:0000706
Parent terms: is a gut granule development variant; is a lysosome organization biogenesis variant
